# FOXN4 (forkhead box N4)

Organism: Homo sapiens
Source: TFLink, small- and large-scale evidence

Targets (1):
PANK2
